Organism: Homo sapiens
Source: Harmonizome dataset GTEx Tissue-Specific Aging Signatures
Set type: tissue sample
Association: gene-tissue sample associations by differential expression of gene across tissue samples
Measurement: gene expression by RNA-seq

Increased expression (250):
PTCHD4, TMEM130, CDKN2A, RASGRF2, ZNF676, EDA2R, VWC2, ZNF208, GIHCG, LINC00924, CXCR4, NALCN, NTRK2, WIPF1, THEMIS, FRZB, CDKN1B, P2RX2, ITGBL1, APOD, RIMS3, LPAR6, PRKAA2, GPR15, GNRH1,
SERPING1, GPR155, NUGGC, WDR86, TLE4, DGKA, HOXB4, FGF14, CFAP96, KCNT1, MPPED2, ITIH3, KLF17, SMOC2, IDO1, PNISR, LOC643015, PIP4K2A, CHRD, RAB30, LCAT, NLGN4X, ZNF615, MCC, VAMP4,
NAPB, FTX, BTLA, TSSK3, SHFL, APOL3, PPP1R3F, YPEL4, FGF17, CCR10, GPR174, RAB39B, F8, ZBP1, CFD, SP140, PBX4, CAND2, ZMAT3, PCED1A, FAM229A, TBX19, ELAVL3, PCDHA2, LINC01474,
IRF3, BRICD5, NSD3, APOBEC3H, P2RY10, USP35, ZNF654, ZKSCAN1, MS4A14, RNF217, NFYB, TXLNB, SAFB2, TUBG2, ZNF540, ISCU, LMOD1, PLCE1, TIAL1, NIPSNAP3B, SCML4, CLEC2D, CDH19, RGS11, PCDHGB1,
ZNF217, PARP8, PLEKHF1, ZNF836, ZNF224, ITPRIPL1, ABCA7, SEPTIN4, NFE2L3, LOC339260, IL20RB, ZEB1, TTBK2, SYNGR1, LY9, LOC101929130, GATA5, AEBP1, GSDMB, LVRN, LUC7L3, PKD2, LINC00892, DGKE, SLC46A3,
LOC574538, HRC, FMO3, FBXO44, DPT, SAXO4, MEF2C-AS1, SLAMF6, WNT16, HMBOX1, CBX7, PDGFA-DT, BRSK2, EID2B, MAF, CCN5, CHL1, ACTN2, MAX, SPICP3, MTMR11, WNT2B, IL15, AKAP8L, LINC00926,
GCC2, MEG3, TMEM200B, LGI4, RBPMS2, PDE1A, UNC5A, ADAM33, IGIP, TLDC2, GVINP1, TENM1, CREBZF, CA11, LOXHD1, PRELP, OGFR, CALD1, IRF2, SLC12A5, TMEM240, TRIM52, A2M-AS1, SPAG4, SYT11,
ROBO2, ANXA2R-AS1, BHLHE22, NLRP1, PTGDS, SLC14A1, LSMEM1, ARHGEF6, BISPR, ECRG4, COMP, NUMBL, C14orf180, N4BP2L2-IT2, LINC00294, GPRASP1, NPC1L1, TRIM7, CBLB, TAF5LP1, C2CD2, FXYD1, KCTD6, FOXO6, DDX17,
ZFYVE28, NEGR1, BORCS8-MEF2B, TARID, ADCY5, LAX1, PLCB4, BBX, LIMA1, EMSY, CAMK4, ARL15, C1QTNF7, SCUBE1, LNCTAM34A, SNRNP70, TSPAN8, NEK9, IQSEC1, MOV10, ITK, TPRG1, ISYNA1, LEAP2, LCK,
PRRG1, ARID4B, H2BC5, TIMP2, PPP1R35, ANKZF1, CSRP2, DCUN1D4, GLIPR1, TTC13, PPP2R2D, TMEM74B, BCL2, TRGV4, NFATC4, HOTAIRM1, TBX2-AS1, FMO2, KCNIP2, ERCC5, EBF4, RPL17P50, GPR171, MEIS2, GIMAP4

Decreased expression (250):
APEX1 SLC35B2 MMP15 RPSA MRPL37 MCM2 RPS2P46 SSR2 RPS2 CDCA7L PHB2 ACY1 SLC25A15 SFXN4 TENM2 EMC10 HACL2 TP53 SLC25A3 SMARCA4 DDX49 FBL RPLP0 SLC25A33 RPH3AL
SMARCB1 NNAT SCAMP3 ACSM3 IMPDH2 AHCY EEF2 ADK PHGDH MND1 NLE1 GSTZ1 PSMB7 AHCYL2 LONP1 SND1 AIMP2 TUFM DDOST PFAS RPS18 RFC3 TMED1 CYC1 SLC25A5
SHMT2 ACOXL CCNJL ATP5PO MDH2 RFXANK GET3 LSR ODC1 TRIM24 CLN6 STOML2 XYLB SAMM50 EEF1B2 AFG3L2 NPM1 MIPEP PCCB CDH15 ADSL RPS5 NKIRAS2 UQCRC1 PCDHAC2
TIMM13 MYG1 COPS3 MLST8 CCNB1 ALKBH2 SNHG29 NOC2L POLDIP2 GOT1 PPP1CA SYTL5 EPRS1 SAE1 GRHPR PEG10 TMEM198 BCKDHA FUCA2 TMEM41A CXCL2 CENPH PIGO RPIA POLD2
GCAT NPC2 FIBP MTCH2 ICA1 TRAP1 SLC25A6 PCLO RNFT1-DT NUP37 ZXDC TRIB3 IMPA2 ATP5PB EIF2A TDRKH ATP6V0D1 ASL EIF3D MECR MRPS11 PPIH CNOT10 FAH RANBP17
TXN2 FARS2 PLEKHG4 SF3B5 ORM2 STOML1 FH ZDHHC12 TIMM44 DIABLO EEFSEC MMAB RPL6 RPL7A SFXN2 YEATS4 TRAF7 SH2D5 OSTC SSBP1 XBP1 VPS25 MRPS27 PES1 RPS12
SNX8 YIF1A EXOSC5 DDX1 CDT1 POLR2C VRK1 ZNF587B PPP2R1A P4HB SAPCD2 ESCO2 NEFH AIFM1 WDHD1 HDHD5 KAT5 SUV39H1 NABP2 MSH2 MRPS24 ISY1 CDK4 STK32A RBFA
ERAL1 NDUFB9 CRTAC1 YRDC NDUFA9 GSTO2 EIF6 HADHA PRMT3 SCAMP4 NCAPH2 ACBD6 FEN1 EIF2S3 AURKB MSRA EIF3K TMEM185B SLC39A4 GINS2 DOLPP1 RACK1 PHB1 TRUB2 IPO4
TPD52 DNAAF5 WIF1 ARMC6 FOXRED2 SNX17 DTD1 RPL5P34 CHCHD5 RPS2P17 MRPS35 CHRM3 SLC35E1 PRKCSH LRPPRC HSD17B10 TRIM28 ATP5F1B ZNF594-DT YIPF2 BNIP1 ITPA EIF4EBP1 ACP3 ERI3
C1QBP MRPS16 GPT2 PAK6 RPL5P4 MCM4 NARS2 RPL10A CHAF1A RSL1D1 NEU1 ZNF239 GPAA1 PITPNM3 PNPLA4 MRPS33 IMMT RABEPK RRP9 NUP155 MRPS23 TMEM87A IPO9 TMEM268 DNAH14

Set: GTEx Lung 20-29 vs 50-59
aging signature described by "GTEx [Tissue] [Background Age] vs [Sample Age]" (Genotype Tissue Expression)
